Organism: Caenorhabditis elegans
Source: WormEnrichr library Coexpression Predicted GO Biological Process 2018
Set type: genes predicted for the term from their co-expression with genes already linked to it

Genes (200):
acly-2, aka-1, algn-8, ama-1, ani-1, ani-2, apc-17, apr-1, arid-1, C01F1.6, cand-1, cdc-48.1, ced-3, cept-2, cgh-1, chin-1, clh-5, clk-2, cmtr-1, cogc-1, cpb-3, cpg-1, crml-1, cul-3, cye-1,
cyld-1, dab-1, dagl-2, depd-5, dhhc-8, dna-2, dog-1, drp-1, ect-2, eel-1, efa-6, elli-1, F25G6.9, F26F2.7, F44E7.4, fcho-1, fzr-1, gei-17, gex-3, gfat-1, gfat-2, gla-3, gld-1, gld-3, gld-4,
glh-2, glp-1, gon-14, gpa-16, hcp-1, hecd-1, him-1, hmp-2, hpo-11, hrde-1, icp-1, ifet-1, ikke-1, ima-2, imb-3, ints-1, ints-2, isw-1, K12D12.5, kin-4, klp-19, lat-1, lem-2, let-711, let-765,
lex-1, lin-13, lin-36, lin-41, lst-4, luc-7L3, M04F3.5, mcd-1, meg-1, mel-28, mes-1, met-2, mex-1, mex-5, mrck-1, mre-11, mrp-4, mrp-7, msh-6, mtm-3, mut-7, nfx-1, nhl-2, nmy-2, nos-1,
nos-3, npp-10, npp-14, npp-21, npp-3, npp-6, npp-7, npp-9, nprt-1, ntl-2.2, oma-2, orc-1, par-3, par-4, pgap-1, phkb-1, pifk-1A, pms-2, pold-1, pole-1, prg-1, prp-8, psme-4, ptr-2, puf-3,
puf-5, puf-8, pup-2, R06F6.8, rcor-1, rga-3, rga-4, rict-1, rin-1, rme-2, rnp-8, rpn-1, rpn-2, rrf-3, rsa-2, rtel-1, scc-2, scc-3, sec-16A.1, sec-31, sel-5, sep-1, set-16, sin-3, sinh-1,
smc-4, snf-6, snrp-200, sqv-5, sqv-6, srgp-1, ssl-1, sup-17, sur-2, T05H10.1, taf-6.2, tbc-2, tbc-20, tbc-9, tbcd-1, tbck-1, tim-1, tlk-1, top-2, top-3B, tra-2, trr-1, uba-1, uba-2, ubr-5,
ulp-2, unc-40, unc-71, usip-1, usp28, vab-1, vacl-14, vbh-1, vha-7, vps-11, vps-15, vps-16, vps-35, vps-50, wago-4, wee-1.3, wnk-1, wrn-1, xpd-1, Y57A10A.31, zif-1, zwl-1, zyg-11, zyg-8, zyg-9

Gene list: regulation of clathrin-dependent endocytosis (GO:2000369)
